regulation of adaptive immune response (GO:0002819)
Homo sapiens, miEAA, GO Annotations indirect mature

microRNAs (126):
- hsa-miR-6831-5p
- hsa-let-7d-5p
- hsa-miR-450a-1-3p
- hsa-miR-93-5p
- hsa-miR-3689c
- hsa-miR-938
- hsa-miR-1258
- hsa-miR-149-3p
- hsa-miR-16-1-3p
- hsa-miR-6779-5p
- hsa-miR-125a-3p
- hsa-miR-3913-5p
- hsa-miR-6790-3p
- hsa-miR-142-3p
- hsa-miR-4423-5p
- hsa-miR-193a-3p
- hsa-miR-3689a-3p
- hsa-miR-338-3p
- hsa-miR-762
- hsa-miR-545-5p
- hsa-miR-4699-5p
- hsa-miR-4775
- hsa-miR-302f
- hsa-miR-6073
- hsa-miR-640
- hsa-let-7a-5p
- hsa-miR-6883-5p
- hsa-miR-4682
- hsa-miR-1273h-5p
- hsa-miR-335-5p
- hsa-miR-30b-3p
- hsa-miR-4645-3p
- hsa-miR-3941
- hsa-miR-1197
- hsa-miR-20b-3p
- hsa-miR-7107-5p
- hsa-miR-4638-5p
- hsa-miR-181a-5p
- hsa-miR-18a-5p
- hsa-miR-4671-3p
- hsa-let-7c-5p
- hsa-let-7f-5p
- hsa-miR-3689b-3p
- hsa-miR-665
- hsa-miR-193b-3p
- hsa-miR-4728-5p
- hsa-miR-3152-5p
- hsa-miR-329-3p
- hsa-miR-1307-3p
- hsa-miR-4303
- hsa-let-7i-5p
- hsa-miR-6086
- hsa-miR-146a-5p
- hsa-let-7e-5p
- hsa-miR-6785-5p
- hsa-miR-502-5p
- hsa-miR-383-3p
- hsa-miR-143-5p
- hsa-miR-3666
- hsa-miR-625-5p
- hsa-miR-874-3p
- hsa-miR-6807-5p
- hsa-miR-30c-2-3p
- hsa-miR-634
- hsa-miR-3117-3p
- hsa-miR-887-5p
- hsa-miR-378a-5p
- hsa-miR-7157-5p
- hsa-miR-4659b-5p
- hsa-miR-764
- hsa-miR-23a-3p
- hsa-miR-6780a-5p
- hsa-miR-296-3p
- hsa-miR-4284
- hsa-miR-26a-5p
- hsa-miR-4774-3p
- hsa-miR-383-5p
- hsa-miR-4458
- hsa-miR-362-3p
- hsa-miR-4500
- hsa-miR-6869-5p
- hsa-miR-6840-3p
- hsa-miR-1234-3p
- hsa-let-7g-5p
- hsa-miR-4295
- hsa-miR-130b-3p
- hsa-miR-3157-3p
- hsa-miR-8485
- hsa-miR-455-3p
- hsa-miR-130a-3p
- hsa-miR-603
- hsa-miR-550b-2-5p
- hsa-miR-6886-3p
- hsa-miR-4776-3p
- hsa-miR-377-5p
- hsa-miR-6799-5p
- hsa-miR-124-3p
- hsa-miR-6788-5p
- hsa-miR-4659a-5p
- hsa-miR-4451
- hsa-miR-2467-5p
- hsa-miR-6501-5p
- hsa-miR-3927-3p
- hsa-miR-301a-3p
- hsa-miR-301b-3p
- hsa-miR-6821-3p
- hsa-miR-6778-5p
- hsa-miR-6499-3p
- hsa-miR-7977
- hsa-miR-6513-5p
- hsa-miR-3122
- hsa-let-7b-5p
- hsa-miR-1233-5p
- hsa-miR-6516-5p
- hsa-miR-3934-5p
- hsa-miR-98-5p
- hsa-miR-5590-5p
- hsa-miR-454-3p
- hsa-miR-7106-5p
- hsa-miR-29a-3p
- hsa-miR-1227-3p
- hsa-miR-744-3p
- hsa-miR-3182
- hsa-miR-4310
- hsa-miR-30c-1-3p
- hsa-miR-4761-5p
